Compound: allantoin
Species: Homo sapiens
Database: DSigDB
Evidence: text mining of abstracts

Genes named with it (2):
- SLC2A9 (solute carrier family 2 member 9): PMID 22038265, 22038265, 22132991, 22132991, 22132991
- XDH (xanthine dehydrogenase): PMID 19654053, 21182978, 21812496, 21897351, 21897351, 21897351
